Organism: Homo sapiens
Source: Harmonizome dataset TISSUES Text-mining Tissue Protein Expression Evidence Scores
Set type: tissue
Association: protein-tissue associations from automated text-mining of biomedical literature
Measurement: association by text-mining

Genes (543):
HBE1, CFTR, CXCL8, MUC5B, TNF, IL1B, TGFB1, CDH1, ICAM1, KHDC4, EGFR, NFKBIA, CSF2, JUN, DEFB4A, PHF13, PALM3, CYP2S1, CXCL10, CLCA1, FOSL1, TP53, AKT1, LSM3, ELANE,
BRS3, CAT, CCL5, SEZ6L, CASP3, SAMD14, CCND1, FN1, CYP1B1, AQP5, HRAS, BAZ1A, CCL2, GRHL2, UBA7, KRTAP1-3, TLR2, TSLP, KRTAP1-1, IL6, TJP1, CYP1A1, TGFBR2, SMAD2, PPP2R5B,
STAT6, MAPK8, NOS2, KAT5, PLA2G4A, SMAD7, SCGB1A1, NR3C1, DNAJC7, TLR3, HYAL2, MMP9, TGFBR1, PTGS2, TBL1XR1, TGFB2, GABBR2, MPHOSPH9, RIGI, CYP2F1, MARCKS, CDK4, DNAJC5, SMAD4, CCL13,
CAV1, ARHGEF18, CCL20, AREG, CLCA4, TLR4, DLGAP4, IL18R1, HMOX1, NGLY1, PRDX6, SFTPC, ISG20, IRAK2, CDC25C, IL13, CLCA2, CAP1, HSPA4, RPS23, CCL11, PDE4A, IFRD1, CHRNA9, IRF1,
GSTP1, PCSK4, SLPI, CASP9, SIGIRR, CLDN1, HS3ST2, CAMP, PRDM5, DEFB103A, WNT7A, CCR3, KEAP1, RARB, ANXA5, IL17RE, FZD9, TOB1, CCNB1, STAT3, DEFB103B, RPLP2, CLIC2, HBEGF, RPLP1,
XCL1, IFNL1, SERPINE1, ACAP1, NMBR, SRC, E2F4, PSMB6, CLDN7, IL4, S100A2, ALOX5, H2AX, JUND, TNFRSF1A, SOD2, CASP8, SPRY1, TRIM33, GSTA3, LGALS7, CXCL1, GSTA4, GSTA2, GSTA1,
ADAM17, MAPK14, GADD45A, SCNN1A, IL32, PARD6B, IFNLR1, SARNP, PDSS2, DUOX1, MMP1, RBM5, AHSA1, DECR1, PEBP4, FOS, MUC7, MIR21, SFTPB, DYRK2, ING2, EEF1D, FUCA2, MAPK3, ELP2,
MUC12, RNASEH2A, TFF2, DSG2, SLC26A9, BAX, CDKN1A, RUVBL1, TUBA1B, CEBPD, F2RL3, SAMHD1, KREMEN1, NFE2L2, CCN2, CCL24, DOCK11, FHIT, GPX3, MMP2, IGF2BP3, SMAD3, RAB3IL1, HNRNPA2B1, KRAS,
TNC, GAPDH, MUC1, PLAU, ELAVL1, PARP1, KRT13, RARS1, SP1, LAMP1, IL12RB2, GABRE, TNFSF13, JUNB, ING3, FOXM1, EIF2AK3, GPX7, GALNT3, IL1A, ACVR1B, DRAM1, CXCL11, NKX2-1, MAPKAPK2,
GLB1, IKBKB, SH2B1, BCL2L2, FEN1, HACL2, VCAM1, DEFB1, DNMT1, IVL, CRYZ, MIR26B, RELA, RIPK1, ASAP1, MTOR, NRAS, MYOF, ABCC1, ELF4, ARNT, CCL3, IRF3, OCLN, SLC5A5,
CXCL5, SUMF2, GADD45B, CHRNA4, PDE7A, SMCP, PLG, KNG1, MYL6, HNRNPD, ACE2, UQCRFS1, ITGB1, NINJ1, HIVEP2, LYPLA1, EPB41L4B, BRD2, HMGN2, STAT1, TLR5, MAP2K4, CXCL2, PIGR, IL17A,
MYD88, P2RY2, DKK4, CYP2C18, ALB, ANO1, NOD2, JMJD7-PLA2G4B, PLA2G4B, HSP90AA1, MYC, SPRY4, NFKBIB, CDKN2A, PLPP3, HPS1, MYO10, PRDX1, PRKD1, NOX4, MCM4, KCNN4, XRCC5, HMGB1, REL,
ABCA7, NR1I2, NQO1, CD93, IL22, CXCL9, GATA5, GATA6, GSK3B, CNTN2, CCL7, FUCA1, SLC39A8, MYO5A, P2RX7, ZNF224, ECE1, WWTR1, SLC4A2, DUOX2, XRCC1, CTNND1, AXL, COX5A, ABCB1,
BOC, SMPD1, CXCR1, MVP, ADAM10, PDSS1, GRP, POR, NHERF1, PSMD4, CLDN3, CXCR3, ITGB4, MDM2, BRD4, NAPSA, DSP, IL31, ERBB3, OSMR, TNFSF13B, GRB2, TRPV4, RYK, GJA1,
FABP5, CHI3L1, RASSF1, MAVS, DYNLRB1, HYAL1, CR2, PRDM2, ARID1A, IL17C, IGH, GPX2, MMP15, SAA2, ATF3, F2RL1, CCND3, ETV4, TNFSF4, FLOT1, KRT1, PRDM16, MUC16, CHRM2, FSCN3,
CDC42, FOXJ1, GSTM3, ATM, C1QBP, PDE4B, COPS5, FSCN2, VEGFB, CCL1, DDR1, CEACAM5, PTGFR, ADD1, PROS2P, NOX5, MYBL2, SFTPA1, IRS1, PTPN11, WNT5B, VIPR1, EDN2, XRCC6, NOX1,
TFAP2A, FLCN, BTG2, ALOX15, HRK, IFITM1, S100A9, GRPR, GNS, TFDP3, TCF12, S100A12, P2RX4, F7, KRT8, DDX19B, FZD2, E2F1, KRT4, PTGDR2, AP1M2, ETS1, HNRNPK, NFKBIZ, FRZB,
PRDX2, PCSK6, NR3C2, DDIT4, BIRC3, MRE11, AP2M1, FGR, SOCS1, PCCA, PDCD4, NMB, MUC6, CDC6, SPAM1, AGR2, NRCAM, ENTPD2, DNMT3B, IRAK1, HGS, MUC4, NIT1, CCR8, COL17A1,
NOTCH2, MARK2, PTPA, TJP2, ANXA4, IGFBP6, IL23A, ISG15, MLC1, WNT7B, CYP2A6, FADD, CLDN11, KLKB1, KLK1, CTSB, FLT1, MIR191, MCRIP2, TOP2A, RECK, HAS1, PDPN, APAF1, SEMA3A,
PPP2CA, MUC2, FSCN1, ADIPOR2, NOS1, SFRP1, CD5, PANX1, MTA1, BCL3, INPP5D, VCP, HSD11B2, PLA2G1B, CYP1A2, LUM, GSN, PTAFR, TACR3, ERCC2, IL13RA2, SCRT1, MT1X, SLC30A1, NRP1,
PSG5, CAV3, EIF6, MX2, CEACAM6, TERT, EDNRA, TRPA1, SLC26A4, ACVR2A, SP3, TNFSF12, ADIPOR1, ATP2C1, XRCC2, SAA1, CYP2C8, DNAH8, TXN, CTSL, TGFB3, MSMB, PRSS3, ZHX2, ATG7,
PTPRG, SMAD5, LCN2, IGFBP4, ITPR3, HHIP, DSG3, CCL17, CAMK2B, ERCC1, PAK4, OSM, NME1-NME2, GRN, ACO2, SMPD3, TPX2, CEACAM1

Gene list: respiratory epithelium cell line
